Disease: Marshall-Smith syndrome
Species: Mus musculus
Database: Alliance of Genome Resources disease annotations
Description: A syndrome that is characterized by advanced bone age, failure to thrive, respiratory problems, dysmorphic facial features, and variable mental retardation.
Identifier: DOID:0050858
Synonyms: MRSHSS
Parent terms: is a septooptic dysplasia; is a bone development disease; is a syndrome; is a Multiple Abnormalities; is a Craniofacial Abnormalities
Evidence codes: IEA electronic annotation

Associated genes (1):
- Nfix (nuclear factor I/X): implicated via orthology, IEA based on NFIX (Hsa)
